Organism: Homo sapiens
Source: ChEA3 tissue library, lymphatic
Content: genes co-expressed with the factor in samples of this tissue

Co-expressed genes (300):
HLA-DRB6, B4GALNT1, CCDC74B, TPI1, GDE1, FAM133DP, PLIN2, PSMD11, RP11-49K24.6, HMGN1P38, VCF1, DRAXIN, ETV7, RNF157, RRM2, GYG1, LHX1, PSMC1P8, ERI1, MAD2L2, LTA, PGK1, ENO1, PVALB, RPS6KA5,
FBXO6, AC009502.1, GZMA, TUBA5P, FOXB1, MRPL52, GAPDHP19, CYP26A1, RP11-149F8.3, RAP1B, VDAC1P2, RBPJP5, ALDOA, NPBWR1, UBE2Q2P10, AL928654.7, ALOX5AP, ACAA2, IGBP1P5, PA2G4P1, AIMP1P1, RP11-392C20.1, RP11-777B9.4, RP11-42O15.2, IL4,
EIF1AY, LACC1, AC243687.1, DDTL, RP11-744D14.1, AC108039.1, RP5-967N21.7, RGS6, TARDBPP1, SFT2D1, RPL21P28, CSF2RB, UBE2HP1, PSENEN, RNASEK-C17orf49, CRISPLD1, ZFAND6P1, SNX6P1, RPL7P54, GPI, PKMP5, CCDC74A, RP11-574M7.2, PCLAF, SELENOT,
PSMA6, NUDT5, YWHAQP7, POC1B, LRRFIP1P1, SLAMF1, PSMD14, SOSTDC1, RP11-298A10.2, UBXN11, PTTG1, AC005795.1, RP11-32P22.1, GZMB, TUFT1, ANAPC11, TAGLN3, RPS19, ATP6V1D, RAB8A, AP1M1, HSPD1P3, MRPL57, VN1R78P, PGAM1,
IFNG, PGD, PSMA5, SNX18P7, ARPC2, CKAP2L, LINGO4, C1DP2, ALDOC, IRF5, GAPDHP21, HMSD, PSME2, KGD4, HAVCR2, PGDP1, CNPY2, GOLGA6L1, LZTS1, BICDL2, NEK2P4, ACTG1P21, SLC5A3, RP3-348I23.3, CNOT6LP1,
RAD51C, SLC35F6, MTATP6P14, PSMA1, ACTG1P9, RHEBL1, SNRPG, ASNSP1, MTHFD2P5, GAPDHP32, VPS35P1, RP11-220D10.1, CASR, ISOC1, CISH, CEP15, RP1-102G20.2, CTB-167G5.6, TPI1P3, IVNS1ABP, RP5-837J1.1, PTGER3, CD2, SHCBP1, YARS1,
AGPS-DT, RIOK3P1, IL32, AC004019.10, MRPS6, PIM1, PCGF7P, RIPPLY3, HMGN2P4, PSMB2, PCDHGA10, SKA1, RP11-815N9.2, RP11-310N16.1, BRD7P2, UBE2C, TTF2, TNFRSF18, MIF, DNAJC15, GGT2P, HOXB5, APOOL, MRPS11, RAD51,
MZT1, RPL17P50, PRELID1P1, CCL1, GUSBP5, AC254944.1, PCMTD1P2, ORC6, RBX1, GAPDHP55, RP1-102E24.9, KRT8P5, ID2, TPMT, JPT1, LRRC19, MB21D2, RAB33A, CENPM, ACTG1P11, ACTG1P2, PSAT1, ALAS1, KIAA1217, NANOGP10,
SNRPB2, SMPD4, BOLA3, BSND, PSAT1P1, NDUFB10P2, GAPDHP64, IL26, RP11-307P22.1, EXOSC3, MYCBP, TANK, TMED4, SFXN1, EBP, FES, NDUFAF3, AC004967.7, RPSAP23, RPL17P51, NDFIP2, RP11-512F24.1, AC006026.9, SHMT2, HMGB1P12,
CTD-2228K2.1, AKR1B1, EGLN3, RP13-93L13.2, DPP4, MTHFD2, FRG1BP, NRM, ATG10, RFC2, MAD2L1, RPL7P29, PSTPIP2, PSMA2, TXNDC17, RP11-159J3.1, TK1, ASB2, UBE2T, RP11-235E17.5, RP11-62C3.8, RP11-1099M24.7, GLO1, BOLA2, LIN28A,
ACOT4, ELOVL6, CTD-2616J11.11, SUMO2, ERP44, RAN, C2orf68, HMGB1P16, RP11-809N15.3, FIBP, CDCA5, SERBP1P6, GINS2, ZNF90, UBBP3, CHCHD2, RAE1, B3GNT6, MUCL1, GMNN, MYO18B, BRD7P5, TMEM14B, GAPDHP23, RP11-7F17.1,
RP11-153I24.5, PRR13P4, PSMA7, OCIAD2, OSTF1, LINC02694, BHLHE40, ACAT2, CCND2, GAPDHP66, ASF1B, GRHL1, EIF1P2, THAP12P2, ASF1A, CTC-260F20.3, RP11-12M9.4, GTF2F2P1, RP11-2J18.1, POP4, CENPU, GAPDH, DNAJC17, SKP2, GGTLC1

Transcription factor: DMRTA2 (DMRT like family A2)
